group III metabotropic glutamate receptor activity (GO:0001642)
Mus musculus, miEAA, GO Annotations indirect mature

microRNAs (3):
- mmu-miR-223-3p
- mmu-miR-425-5p
- mmu-miR-758-3p
